microtubule plus-end
Caenorhabditis elegans, Gene Ontology annotations

The growing (plus) end of a microtubule. In vitro, microtubules polymerize more quickly at the plus end than at the minus end. In vivo, microtubule growth occurs only at the plus end, and the plus end switches between periods of growth and shortening, a behavior known as dynamic instability.

Identifier: GO:0035371
Synonyms: growing microtubule plus end; microtubule plus end
Parent terms: is a microtubule end
Aspect: cellular component
Evidence codes: IBA biological aspect of ancestor; IDA direct assay

Genes annotated directly (7):
- dli-1 (Dynein light intermediate chain): located in, IDA PMID:21307258
- dnc-1 (Dynactin subunit 1;Dynein associated protein domain-containing protein): located in, IDA PMID:18187449
- ebp-1 (microtubule End Binding Protein): is active in, IBA | located in, IDA PMID:21307258
- ebp-2 (Calponin homology domain-containing protein): is active in, IBA | located in, IDA PMID:16054030
- ebp-3 (EB1 C-terminal domain-containing protein): is active in, IBA
- F54A3.2 (TOG domain-containing protein): colocalizes with, IBA
- zyg-9 (Zygote defective protein 9): colocalizes with, IBA
